# increased transcription from CRE promoter

Organism: Schizosaccharomyces pombe
Source: PomBase single-locus phenotype annotations

A cellular process phenotype observed in the vegetative growth phase of the life cycle in which transcription from a promoter that contains one or more CRE elements occurs to a greater extent than normal.

Genes whose perturbation gives this phenotype (1):
- pyp1 (protein tyrosine phosphatase Pyp1): pyp1delta (deletion, reporter gene assay) PMID:26108447

Identifier: FYPO:0005495
Synonyms: increased transcription from CRE promoter during vegetative growth
Parent terms: is a increased transcription during vegetative growth
Child terms with annotated genes: increased transcription from CRE promoter during cellular response to miconazole (1)
